# regulation of ventricular cardiac muscle cell membrane repolarization (GO:0060307)

Organism: Homo sapiens
Source: miEAA, GO Annotations indirect mature

microRNAs (194):
hsa-miR-423-5p, hsa-miR-3692-3p, hsa-miR-4457, hsa-miR-377-5p, hsa-miR-6880-5p, hsa-miR-24-3p, hsa-miR-582-3p, hsa-miR-5194, hsa-miR-296-3p, hsa-miR-6778-3p, hsa-miR-124-3p, hsa-miR-6499-3p, hsa-miR-1206, hsa-miR-455-3p, hsa-miR-320a-3p, hsa-miR-7110-5p, hsa-miR-192-5p, hsa-miR-16-5p, hsa-miR-4665-5p, hsa-miR-513b-5p, hsa-miR-6760-5p, hsa-miR-361-3p, hsa-miR-4279, hsa-miR-4632-3p, hsa-miR-7854-3p,
hsa-miR-4446-5p, hsa-miR-1205, hsa-miR-335-5p, hsa-miR-6851-5p, hsa-miR-4755-3p, hsa-miR-888-3p, hsa-miR-548az-5p, hsa-miR-143-5p, hsa-miR-4284, hsa-miR-4525, hsa-miR-7111-5p, hsa-miR-6514-3p, hsa-miR-6086, hsa-miR-6509-3p, hsa-miR-6736-5p, hsa-miR-637, hsa-miR-302a-5p, hsa-miR-877-3p, hsa-miR-133b, hsa-miR-665, hsa-miR-92a-2-5p, hsa-miR-3120-5p, hsa-miR-6743-5p, hsa-miR-3139, hsa-miR-761,
hsa-miR-4447, hsa-miR-7855-5p, hsa-miR-4722-3p, hsa-miR-6752-3p, hsa-miR-7-5p, hsa-miR-6799-5p, hsa-miR-939-3p, hsa-miR-200c-5p, hsa-miR-4642, hsa-miR-8059, hsa-miR-6814-5p, hsa-miR-4434, hsa-miR-873-5p, hsa-miR-1225-3p, hsa-miR-509-5p, hsa-miR-3184-5p, hsa-miR-548t-5p, hsa-miR-4436b-5p, hsa-miR-6870-5p, hsa-miR-4743-3p, hsa-miR-3187-5p, hsa-miR-6825-5p, hsa-miR-6801-3p, hsa-miR-5588-5p, hsa-miR-4418,
hsa-miR-4299, hsa-miR-4516, hsa-miR-6747-3p, hsa-miR-5703, hsa-miR-6840-3p, hsa-miR-4723-5p, hsa-miR-6752-5p, hsa-miR-6730-3p, hsa-miR-214-3p, hsa-miR-7847-3p, hsa-miR-5697, hsa-miR-6810-3p, hsa-miR-657, hsa-miR-762, hsa-miR-138-2-3p, hsa-miR-5189-5p, hsa-miR-1275, hsa-miR-3622a-3p, hsa-miR-181a-2-3p, hsa-miR-5698, hsa-miR-612, hsa-miR-122-5p, hsa-miR-6811-3p, hsa-miR-4472, hsa-miR-4668-5p,
hsa-miR-6727-3p, hsa-miR-6842-5p, hsa-miR-5787, hsa-miR-6751-5p, hsa-miR-5001-5p, hsa-miR-4743-5p, hsa-miR-3151-3p, hsa-miR-4710, hsa-miR-1285-3p, hsa-miR-509-3-5p, hsa-miR-8485, hsa-miR-6825-3p, hsa-miR-6085, hsa-miR-1247-3p, hsa-miR-4426, hsa-miR-3160-3p, hsa-miR-4731-3p, hsa-miR-2355-5p, hsa-miR-1288-3p, hsa-miR-5589-5p, hsa-miR-6768-5p, hsa-miR-3689d, hsa-miR-34a-5p, hsa-miR-6734-5p, hsa-miR-4492,
hsa-miR-6888-3p, hsa-miR-4281, hsa-miR-1286, hsa-miR-1-3p, hsa-miR-625-5p, hsa-miR-6888-5p, hsa-miR-362-3p, hsa-miR-1253, hsa-miR-136-3p, hsa-miR-214-5p, hsa-miR-4720-5p, hsa-miR-6738-5p, hsa-miR-4471, hsa-miR-4530, hsa-miR-889-5p, hsa-miR-4446-3p, hsa-miR-133a-3p, hsa-miR-4801, hsa-miR-4430, hsa-miR-5693, hsa-miR-550a-3p, hsa-miR-3619-5p, hsa-miR-4796-3p, hsa-miR-6516-5p, hsa-miR-6835-5p,
hsa-miR-4799-3p, hsa-miR-28-5p, hsa-miR-6776-5p, hsa-miR-26b-5p, hsa-miR-4731-5p, hsa-miR-3677-5p, hsa-miR-6847-3p, hsa-miR-4647, hsa-miR-6807-5p, hsa-miR-4768-3p, hsa-miR-210-3p, hsa-miR-3622b-3p, hsa-miR-6846-3p, hsa-miR-4688, hsa-miR-328-3p, hsa-miR-4722-5p, hsa-miR-125b-2-3p, hsa-miR-329-3p, hsa-miR-4701-3p, hsa-miR-6785-3p, hsa-miR-1914-3p, hsa-miR-1262, hsa-miR-1197, hsa-miR-5010-5p, hsa-miR-548c-3p,
hsa-miR-765, hsa-miR-7977, hsa-miR-6860, hsa-miR-21-5p, hsa-miR-196a-3p, hsa-miR-661, hsa-miR-6803-5p, hsa-miR-647, hsa-miR-4505, hsa-miR-4662b, hsa-miR-1233-3p, hsa-miR-6842-3p, hsa-miR-7106-5p, hsa-miR-1976, hsa-miR-6134, hsa-miR-3652, hsa-miR-708-5p, hsa-miR-4498, hsa-miR-4778-5p
